Organism: Homo sapiens
Source: miEAA, NPInter mature

microRNAs (102):
hsa-miR-569, hsa-miR-92a-1-5p, hsa-miR-600, hsa-miR-487b-3p, hsa-miR-374a-3p, hsa-miR-380-3p, hsa-miR-25-3p, hsa-miR-1297, hsa-miR-125b-2-3p, hsa-miR-30e-3p, hsa-miR-195-3p, hsa-miR-17-3p, hsa-miR-154-3p, hsa-miR-301b-3p, hsa-miR-199a-3p, hsa-miR-607, hsa-miR-1278, hsa-miR-93-3p, hsa-miR-300, hsa-miR-556-3p, hsa-miR-770-5p, hsa-miR-139-3p, hsa-miR-20b-3p, hsa-miR-137-3p, hsa-miR-16-2-3p,
hsa-miR-449c-3p, hsa-miR-30d-3p, hsa-miR-520g-3p, hsa-miR-200c-3p, hsa-miR-92b-3p, hsa-miR-181c-3p, hsa-miR-155-3p, hsa-miR-32-3p, hsa-miR-513c-5p, hsa-miR-20a-3p, hsa-miR-379-3p, hsa-miR-361-3p, hsa-miR-411-3p, hsa-miR-2053, hsa-miR-514b-3p, hsa-miR-641, hsa-miR-30b-3p, hsa-miR-192-3p, hsa-miR-181a-3p, hsa-miR-584-5p, hsa-miR-561-3p, hsa-miR-545-3p, hsa-miR-548l, hsa-miR-186-3p, hsa-miR-26b-3p,
hsa-miR-1244, hsa-miR-4328, hsa-miR-944, hsa-miR-577, hsa-miR-1305, hsa-miR-655-3p, hsa-miR-548n, hsa-miR-101-3p, hsa-miR-16-1-3p, hsa-miR-373-3p, hsa-miR-302f, hsa-miR-142-3p, hsa-miR-2115-3p, hsa-miR-4465, hsa-miR-30c-1-3p, hsa-miR-3163, hsa-miR-582-3p, hsa-miR-106b-3p, hsa-miR-4275, hsa-miR-526b-3p, hsa-miR-30a-3p, hsa-miR-3074-3p, hsa-miR-889-3p, hsa-miR-199b-3p, hsa-miR-144-3p,
hsa-miR-200b-3p, hsa-miR-381-3p, hsa-miR-9-3p, hsa-miR-200a-3p, hsa-miR-1323, hsa-miR-4276, hsa-miR-550a-3p, hsa-miR-367-3p, hsa-miR-3156-5p, hsa-miR-136-3p, hsa-miR-548t-5p, hsa-miR-26a-2-3p, hsa-miR-519d-3p, hsa-miR-363-3p, hsa-miR-616-3p, hsa-miR-410-3p, hsa-miR-106a-3p, hsa-miR-4295, hsa-miR-548c-3p, hsa-miR-548u, hsa-miR-622, hsa-miR-340-3p, hsa-miR-302a-3p, hsa-miR-590-3p, hsa-miR-520h,
hsa-miR-496, hsa-miR-223-3p

microRNA set: PHTF2
